Organism: Mus musculus
Source: Gene Ontology annotations
Aspect: molecular function
Evidence codes: IBA biological aspect of ancestor; IDA direct assay; TAS traceable author statement

Genes annotated directly (2):
- Adar (adenosine deaminase, RNA-specific): enables, TAS PMID:11524677
- Zbp1: enables, IDA PMID:11524677; IBA

GO term: left-handed Z-DNA binding
Binding to DNA in the Z form, i.e. a left-handed helix in which the phosphate backbone zigzags.
Identifier: GO:0003692
Parent terms: is a double-stranded DNA binding
